Interleukin-25 (IL25)
Therapeutic Target Database, clinical trial target

Gene: IL25
Synonyms: UNQ3120/PRO10272; Interleukin-17E; IL17E; IL-25; IL-17E
Class: Cytokine: interleukin
Function: Proinflammatory cytokine favoring Th2-type immune responses. Induces activation of NF-kappa-B and stimulates production of the proinflammatory chemokine IL-8.

Drugs by highest clinical status
Phase 1: ALX-0761 (modulator)
